Organism: Homo sapiens
Source: miEAA, miRWalk GO mature

microRNAs (11):
hsa-miR-192-5p hsa-miR-93-5p hsa-let-7b-5p hsa-miR-124-3p hsa-miR-145-5p hsa-miR-215-5p hsa-miR-155-5p hsa-miR-30b-5p hsa-miR-324-3p hsa-miR-92a-3p hsa-miR-26b-5p

microRNA set: GO0072015 glomerular visceral epithelial cell development
